Organism: Homo sapiens
Source: Enrichr library Jensen DISEASES Experimental 2025
Set type: genes associated with a disease
Resource: http://diseases.jensenlab.org/

Genes (13):
ATF6B, C4A, C4B, CYP21A2, DXO, FKBPL, HLA-DQA1, HLA-DRB1, HLA-DRB5, PPT2, PRRT1, TNXB, WHR1

Set: NEUROMYELITIS OPTICA
